Organism: Mus musculus
Source: Enrichr library MGI Mammalian Phenotype 2017
Set type: genes associated with a phenotype

Genes (472):
Aatf, Acaca, Acvr1, Adam10, Afdn, Aifm1, AKAP17BP, Aldh1a2, Amot, Apc, Aph1a, Apob, Arap3, Arf4, Arhgap35, Arid1a, Arnt, Atp2a2, Atp2c1, Aurka, Aurkb, Axin1, B4galt5, Becn1, Bmp10,
Bmp2, Bmp5, Bmpr1a, Bptf, Braf, Brca1, Brca2, Brd2, C1qbp, Casp8, Ccnf, Cdc20, Cdc42, Cenpa, Cenpu, Cert1, Cfl1, Chd1, Chmp5, Chrd, Chrng, Ciapin1, Cited2, Cnbp, Col2a1,
Commd1, Cops5, Cops8, Coq7, Crebbp, Cse1l, Csk, Csnk2b, Ctbp2, Ctnnb1, Cubn, Cul1, Cul3, Cul7, Dab2, Dad1, Daxx, Dclre1b, Ddx11, Diaph3, Dicer1, Disp1, Dap3, Dnajb6, Dnajc24,
Dnm1l, Dnmt3b, Dot1l, Dpy30, Dsp, Dyrk1a, Dzip1, E4f1, Ecsit, Efnb2, Egfr, Ehmt2, Elf5, Eloa, Elp1, Emg1, Eng, Eno1, Enpp2, Ep300, Epb41l5, Epcam, Erg, Ern1, Esrrb,
Erf, Ets2, Etv2, Exoc4, Ext1, F2, F2r, F3, Fadd, Fam20b, Fbxw7, Fbxw7as1, Fbxw8, Fen1, Fgf3, Fgf8, Fgfr1, Fgfr2, Fgg, Fhod3, Fktn, Fli1, Fn1, Fosl1, Foxa2,
Foxb1, Foxh1, Frs2, Furin, Fxn, Fzr1, G6pdx, Gab1, Gadd45gip1, Gata1, Gata4, Gata6, Gcm1, Gjb2, Gjc1, Gli2, Glrx3, Cycs, Gpx4, Grhl2, Grhl3, Grk2, Gtf2i, Gtf2ird1, Hand1,
Hand2, Hba, Hemk2, Hes1, Hgs, Hhat, Hic1, Hif1a, Hira, Hmgcl, Hnf1b, Hnf4a, Hs6st1, Hsd17b12, Hsd17b7, Hsp90b1, Hspd1, Hspg2, Htr2b, Htt, Hus1, Huwe1, Icmt, Il11ra1, Il6st,
Ipmk, Isl1, Itgb1, Itgb8, Itpk1, Jak2, Jarid2, Kat14, Kat2a, Katnb1, Kcnh2, Kcnq1ot1, Kdm2b, Kdm2a, Kdm6a, Kdm8, Kdr, Kif11, Kif3a, Kif3b, Kif5b, Klf2, Kras, Lama1, Lats2,
Ldb1, Dld, Lemd2, Letm1, Lhx1, Lias, Lig1, Lig3, Lims1, Tgs1, Tbx1, Lmnb1, Lmo2, Lmo4, Lonp1, Lpar4, Lrp2, Lrp6, Mad2l1, Mad2l2, Map2k1, Map2k5, Map3k7, Mapk1, Mapk7,
Max, Mb, Mcm9, Mdm2, Mdm4, Mecom, Med1, Med24, Med31, Men1, Mesp1, Mesp2, Mest, Met, Hgf, Metap2, Mfn1, Mfn2, Mlst8, Mnt, Mgat1, Mtch2, Mthfd1, Mthfd1l, Mthfd2, Mtor,
Mycn, Myh9, Myl1, Nasp, Nbn, Ncoa3, Ncoa6, Ncor1, Ncstn, Ndufa13, Nes, Nfatc3, Nfe2l1, Nkx2-5, Nodal, Nog, Myc, Notch1, Npm1, Nr5a2, Nr6a1, Nsdhl, Numb, Nup50, Nup98,
Nusap1, Opa1, Otx2, Ovol2, P4ha1, Pak2, Pak4, Palb2, Pax6, Paxip1, Pdcd10, Pdgfra, Pdha1, Pdia3, Pdpk1, Pelo, Phgdh, Picalm, Piga, Pik3c3, Pik3ca, Pik3cb, Pikfyve, Pinx1, Pip5k1c,
Pisd, Pitx2, Pknox1, Plac1, Plk4, Plod3, Pnpla6, Pofut1, Poglut1, Polg, Pomt2, Pou2f1, Pparg, Ppp1r8, Ppp2ca, Ppp3r1, Prdm1, Prkar1a, Pkd1, Prl4a1, Prmt3, Procr, Psen1, Ptbp1, Pten,
Pth1r, Ptk2, Ptprb, Ptprj, Pxn, Qki, Rac1, Rad50, Rad51c, Rad54l2, Rad9b, Raf1, Rangap1, Rapgef2, Rasa1, Rasip1, Rbbp6, Rbl2, Rbms1, Rbx1, Rdh10, Reck, Rev3l, Rhbdf1, Rheb,
Rictor, Rnaseh1, Rnaseh2b, Ror2, Rpl24, Rpl38, Rps6kb1, Rspo3, Rtel1, Rttn, Sall4, Sbds, Scn5a, Scrib, Sec23a, Shh, Sirt1, Slc25a19, Slc2a1, Slc31a1, Slc34a2, Slc39a4, Slc40a1, Slc7a7, Slc8a1,
Slk, Smad1, Smad2, Smad4, Smad5, Smc6, Smoc1, Smo, Snai1, Snap25, Snx13, Socs3, Sos1, Sp1, Sptan1, Sptbn1, Srf, Ssbp3, Stat3, Stk11, Stxbp3, Sulf2, Sumo2, Supv3l1, Surf1,
Suz12, T, Tacc3, Tal1, Tcea1, Tcf7l1, Tdg, Tfap2c, Tfb1m, Tfdp1, Tgfbr1, Tgfbr2, Thoc1, Tial1, Tjp1, Tjp2, Tle3, Tln1, Tmed2, Tmod1, Tnnt2, Top2b, Tpm1, Tpt1, Tra2b,
Traf4, Traip, Trim33, Trpm7, Tsc1, Tsc2, Tsg101, Ttbk2, Ttn, Txnrd1, Ubc, Ubp1, Ubr4, Ubr5, Ufl1, Ugcg, Usp22, Usp7, Usp9x, Vangl2, Vcam1, Vcan, Vcl, Vezf1, Blm,
Wasf2, Wasl, Wnt3a, Wt1, Xbp1, Xist, Xrcc1, Rad51, Xrcc2, Yap1, Ybx1, Ywhaq, Yy1, Zbtb17, Zfp36l1, Zfpm1, Zfr, Zfx, Zmiz1, ZNF274, Sp2

Gene list: MP:0001698 decreased embryo size
